posterior polymorphous corneal dystrophy 4
Rattus norvegicus, Alliance of Genome Resources disease annotations

A posterior polymorphous corneal dystrophy that is characterized by an irregular posterior corneal surface with occasional opacities of variable size and shape and that has material basis in heterozygous mutation in the GRHL2 gene on chromosome 8q22.

Identifier: DOID:0080669
Synonyms: PPCD4
Parent terms: is a autosomal dominant disease; is a posterior polymorphous corneal dystrophy
Evidence codes: IEA electronic annotation

Associated genes (1):
- Grhl2 (grainyhead-like transcription factor 2): implicated via orthology, IEA based on GRHL2 (Hsa)
